# PMC10933439__F1

Organism: Homo sapiens
Source: Harmonizome dataset PFOCR Pathway Figure Associations 2024
Set type: pathway
Association: protein-pathway associations extracted from figures in published literature
Measurement: association by literature curation

Canonical Activin-, BMP-, and IFN-mediated signaling pathways (Pathway Figure Optical Character Recognition, )

Genes (16):
- ACVR2A (activin A receptor type 2A)
- ACVR2B (activin A receptor type 2B)
- BMPR2 (bone morphogenetic protein receptor type 2)
- IRF9 (interferon regulatory factor 9)
- JAK1 (Janus kinase 1)
- SMAD1 (SMAD family member 1)
- SMAD2 (SMAD family member 2)
- SMAD3 (SMAD family member 3)
- SMAD4 (SMAD family member 4)
- SMAD5 (SMAD family member 5)
- SMAD9 (SMAD family member 9)
- SMURF1 (SMAD specific E3 ubiquitin protein ligase 1)
- STAT1 (signal transducer and activator of transcription 1)
- STAT2 (signal transducer and activator of transcription 2)
- TYK2 (tyrosine kinase 2)
- USP18 (ubiquitin specific peptidase 18)

Study: PMC10933439
Link: https://pfocr.wikipathways.org/figures/PMC10933439__F1.html
